Gene set: (23S)-23,25-dihdroxy-24-oxovitamine D3 23-(beta-glucuronide)
Species: Homo sapiens
Database: Harmonizome dataset HMDB Metabolites of Enzymes
Link: http://www.hmdb.ca/metabolites/HMDB10361
Set type: metabolite
Association: protein-metabolite associations by manual literature curation
Measurement: association by literature curation

Genes (18):
GUSB UGT1A1 UGT1A10 UGT1A3 UGT1A4 UGT1A5 UGT1A6 UGT1A7 UGT1A8 UGT1A9 UGT2A1 UGT2A3 UGT2B11 UGT2B15 UGT2B17 UGT2B28 UGT2B4 UGT2B7
